# signal recognition particle

Organism: Candida tropicalis MYA-3404
Source: Gene Ontology annotations
Aspect: cellular component
Evidence codes: IEA electronic annotation

A complex of protein and RNA which facilitates translocation of proteins across membranes.

Genes annotated directly: part of, IEA (5):
- CTRG_04600 (signal recognition particle subunit)
- SRP54 (RNA-binding signal recognition particle subunit)
- SEC65 (RNA-binding signal recognition particle subunit)
- CTRG_00310 (RNA-binding signal recognition particle subunit)
- CTRG_02800 (signal recognition particle subunit)

Further genes annotated to more specific terms (1):
CTRG_05632

Identifier: GO:0048500
Parent terms: is a ribonucleoprotein complex; part of cytoplasm
Child terms with annotated genes: signal recognition particle, endoplasmic reticulum targeting (3)
